Organism: Sus scrofa
Source: Gene Ontology annotations
Aspect: molecular function
Evidence codes: IBA biological aspect of ancestor; IEA electronic annotation

Genes annotated directly (2):
- CRHR1: enables, IBA
- CRHBP: enables, IEA; IBA

GO term: corticotropin-releasing hormone binding
Binding to corticotropin-releasing hormone, a polypeptide hormone involved in the stress response. It is released by the hypothalamus and stimulates the release of corticotropin by the anterior pituitary gland.
Identifier: GO:0051424
Synonyms: corticoliberin binding; corticotropin-releasing factor binding; CRF binding; CRH binding
Parent terms: is a peptide hormone binding
